Organism: Homo sapiens
Source: Enrichr library Rummagene signatures
Set type: gene sets mined from supplementary tables of open-access papers
Resource: https://rummagene.com/

Labelled down (1788):
A4GALT, ABCA2, ABCA8, ABCB9, ABCC8, ABCG4, ABHD16B, ABHD4, ABL1, ABTB2, ACAD10, ACADL, ACAP3, ACD, ACE, ACHE, ACO2, ACOX3, ACSF3, ACSM5, ACSS2, ACTA2, ACTC1, ACTN4, ACY1,
ADAM11, ADAM15, ADAM33, ADAMTS10, ADAMTS17, ADAMTS4, ADAMTS7, ADAMTSL2, ADAMTSL5, ADARB2, ADCY3, ADCY4, ADCY5, ADCY6, ADGRA1, ADGRA2, ADGRB1, ADGRL1, ADORA1, ADRA1D, AGAP1, AGAP2, AGAP3, AGBL4, AGER,
AGRN, AHRR, AIF1L, AIMP2, AKAP17A, AKAP17BP, AKT1S1, AKT2, ALDH8A1, ALG12, ALG3, ALKBH6, ALPK3, ALS2CL, AMER1, AMER3, AMOTL2, AMPD3, ANAPC2, ANGPTL2, ANKMY1, ANKRD13B, ANKRD24, ANKRD52, ANKRD9,
ANKS6, ANO1, AOC3, AP1B1, AP1G2, AP1M1, AP2A1, AP2A2, AP5Z1, APBA1, APBA2, APC2, APLF, APLP1, APOBEC3B, APOBEC3D, APOBEC3F, APOBEC3G, APOBEC3H, APOD, APOL1, APOL2, APOL3, APOL4, ARAP3,
ARC, ARFGAP1, ARFGAP2, ARHGAP1, ARHGAP22, ARHGAP23, ARHGAP45, ARHGDIA, ARHGEF1, ARHGEF11, ARHGEF18, ARHGEF37, ARRDC1, ARSA, ARSG, ARVCF, ASCC2, ASPA, ASPRV1, ASPSCR1, ATF6B, ATF7IP, ATG2A, ATG4B, ATG4D,
ATG9A, ATG9B, ATN1, ATP10B, ATP11A, ATP13A1, ATP13A2, ATP1A3, ATP6AP1, ATP6V0A1, ATP6V0C, ATP6V0D1, ATP6V0E2, ATP8B2, ATPAF2, ATXN2, ATXN2L, AVIL, AZGP1, B3GNT4, B3GNT9, B4GALNT1, B4GALT3, B4GALT7, BACE1,
BAG6, BAHCC1, BAIAP2, BAIAP2L2, BAIAP3, BAMBI, BBS5, BCAM, BCAR1, BCKDK, BCL7A, BEAN1, BEGAIN, BEST1, BGLAP, BGN, BICDL1, BICRA, BIN1, BMP2K, BOK, BORCS5, BRF1, BRPF1, BRSK1,
BRSK2, BSPRY, BTBD2, BTN2A1, BTN2A2, BTN2A3P, C1QC, C1QL1, C1QTNF1, C1QTNF4, C2CD2L, CA14, CA7, CABIN1, CABP1, CACNA1G, CACNA2D2, CACNB1, CACNG2, CACNG7, CAD, CADM3, CALM3, CALY, CAMK1G,
CAMK2B, CAMTA2, CAPN1, CAPN15, CAPN3, CAPNS1, CARD6, CARM1, CARMIL3, CARNS1, CASKIN1, CATSPER2, CAVIN1, CBX4, CC2D1A, CCDC106, CCDC157, CCDC24, CCDC61, CCDC86, CCDC92, CCHCR1, CCN2, CD22, CD248,
CD276, CD34, CD74, CD82, CD99, CDAN1, CDC42EP1, CDC42EP2, CDCA7L, CDH20, CDH22, CDH24, CDH4, CDK10, CDK11A, CDK11B, CDK18, CDK2AP2, CDK3, CDK5R2, CDKN1C, CDON, CDR2L, CELF3, CELSR2,
CEND1, CENPT, CEP164, CEP170B, CEP85, CERCAM, CERS2, CES4A, CFAP184, CFAP74, CFD, CGN, CHADL, CHAF1A, CHEK1, CHERP, CHGA, CHPF2, CHRM1, CHRNA4, CHRNB2, CHST1, CHST3, CHST5, CHST6,
CHTF18, CIC, CITED2, CIZ1, CKMT2, CLCN6, CLCN7, CLDN1, CLDN11, CLEC11A, CLEC16A, CLEC2L, CLIP2, CLIP3, CLK2, CLK3, CLN6, CLPB, CLPTM1, CLSTN1, CLSTN3, CMIP, CMTM5, CMTM7, CNDP1,
CNIH2, CNKSR3, CNN2, CNOT12, CNOT3, CNP, CNTFR, CNTN2, CNTNAP1, COG8, COL11A2, COL15A1, COL16A1, COL18A1, COL1A2, COL26A1, COL4A5, COL6A1, COL6A2, COL7A1, COL9A2, COL9A3, COLGALT2, COLQ, COMMD4,
COPS7B, CORIN, CORO1B, CORO2B, CORO6, CORO7, COX6B2, CPLX1, CPLX2, CPNE1, CPNE2, CPNE5, CPNE6, CPNE7, CPNE9, CPS1, CPSF1, CPTP, CRABP1, CRABP2, CRAT, CREB5, CRELD2, CRHBP, CROCC,
CRTAC1, CRTC2, CRTC3, CRYAB, CSAD, CSDC2, CSF3R, CSK, CSNK1D, CSNK1E, CTNS, CTSA, CTSD, CTTN, CTXN1, CUEDC1, CX3CL1, CXCL12, CXXC1, CYB5R2, CYB5R3, CYGB, CYP26B1, CYP27A1, CYP46A1,
CYTH2, D2HGDH, DAAM2, DAPK3, DBN1, DBNDD2, DCAF15, DCAKD, DCPS, DCTN1, DDO, DDX11, DDX11L8, DDX12P, DDX51, DDX56, DENND1C, DENND2B, DENND6B, DEPDC5, DGAT2, DGKQ, DGKZ, DHRS1, DHX30,
DHX34, DHX35, DIS3L2, DISP3, DLG4, DLGAP4, DMAP1, DMPK, DMTN, DMWD, DNAH17, DNAH9, DNAI1, DNAJC30, DNAJC4, DNAJC5, DNAJC5G, DNASE1, DND1, DNHD1, DNM1, DNM2, DNMBP, DOCK1, DOCK5,
DOCK6, DOHH, DPF1, DPF2, DPF3, DPH1, DPH7, DPYSL4, DPYSL5, DRC4, DSCAML1, DTNB, DUS1L, DUS2, DUS3L, DUSP10, DUSP8, DXO, DYRK1B, DYSF, E2F4, EBF4, ECM1, EDC4, EEF1A2,
EEFSEC, EEIG1, EFCAB6, EFHD1, EFHD2, EFNA3, EFNB1, EFS, EGR1, EGR4, EHD1, EHD2, EHMT2, EIF3C, EIF3CL, ELAVL3, ELL, ELMO1, ELMO3, ELN, ELOVL1, EML2, ENDOV, ENG, ENGASE,
ENPP2, ENPP6, ENTPD6, ENTREP2, ENTREP3, EPHB6, EPHX1, EPN1, EPS15L1, EPS8L2, ERBB3, ERCC2, ERGIC1, ESAM, ESS2, EVI5L, EXTL1, F12, F13A1, FADS3, FAIM2, FAM124A, FAM168A, FAM171A2, FAM174B,
FAM193B, FAM234A, FAM53B, FAM78A, FARP2, FASN, FBF1, FBH1, FBLN7, FBRS, FBXL19, FBXL6, FBXO10, FBXO15, FBXO46, FCHSD1, FEZF2, FGF17, FGF18, FGR, FHIP2B, FHIT, FHL3, FIBP, FIGNL2,
FKBP9, FKRP, FLII, FLNA, FLNB, FMNL1, FN3K, FNBP1, FOLH1, FOLH1B, FOS, FOSB, FOXM1, FOXP4, FREM1, FRMD4B, FRMD5, FRMD8, FRMD8P1, FRMPD1, FRS3, FSCN1, FSD1, FURIN, FUZ,
FXYD5, FXYD6, FXYD6P3, FXYD7, FZR1, G6PC3, G6PD, GAA, GAB2, GAB4, GABRA3, GABRD, GAK, GAL3ST4, GALNS, GALNT17, GALT, GAMT, GANC, GARNL3, GAS6, GATA2, GBF1, GDI1, GFRA2,
GGA1, GGT5, GIGYF1, GJC2, GLDN, GLIS2, GMEB1, GMEB2, GMPPA, GNG7, GOLGA7B, GON4L, GPAA1, GPC1, GPD1, GPER1, GPIHBP1, GPR137, GPR3, GPR37, GPR37L1, GPR75, GPRC5B, GPRC5C, GPS1,
GPS2, GPSM1, GPSM3, GRAMD1A, GRAMD1B, GRAMD4, GREM1, GRID1, GRIK3, GRIN1, GRIN2D, GRINA, GRIPAP1, GRK2, GRM2, GRM6, GRN, GSK3A, GSN, GTF2I, GTF2IRD2, GTF2IRD2B, GTPBP1, GYS1, H1-10,
H2AX, H6PD, HAPLN2, HAPLN3, HAPLN4, HBQ1, HCN2, HCN3, HCN4, HDAC10, HDAC11, HDAC3, HDAC6, HDAC7, HDGFL2, HECTD3, HEMK1, HEPACAM, HEXD, HEY2, HGS, HGSNAT, HHIP, HIC2, HIP1,
HIP1R, HIPK2, HIPK4, HLA-DMA, HLA-DMB, HMGA1, HNRNPUL1, HOOK2, HPCA, HR, HRC, HRH3, HS3ST2, HSF4, HSPA2, HSPB1, HSPB6, HYOU1, ICAM5, IFFO1, IFITM10, IFT122, IGLON5, IGSF21, IGSF8,
IKBKG, IL17RA, IL18, IL18BP, IL3RA, IMPDH1, INF2, INHA, INPP5D, INPP5J, INSM1, INTS1, INTS3, INTS5, IP6K1, IPO13, IQSEC3, IRAK2, IRF2BP1, ISG20L2, ISLR, ISYNA1, ITGA10, ITGA11, ITGA2,
ITGA3, ITGA5, ITGA7, ITGAX, ITIH4, ITPKB, JAG2, JAM3, JMJD4, JMJD7-PLA2G4B, JUP, KANK3, KAT2A, KATNIP, KCNAB2, KCNAB3, KCND3, KCNF1, KCNH2, KCNH3, KCNH4, KCNH8, KCNJ4, KCNJ9, KCNK4,
KCNT1, KCTD13, KCTD21, KDM5C, KDM6B, KDM8, KDR, KHSRP, KIAA0319L, KIAA1328, KIAA1755, KIF13A, KIF13B, KIF17, KIF1A, KIF1C, KIF21B, KIFC2, KIFC3, KLC2, KLF2, KLF4, KLF7, KLHDC8A, KLK6,
KLRC2, KLRC4, KNCN, KNDC1, KRABD3, KRT17, KSR1, L1CAM, LAMA5, LAMP1, LAYN, LDB1, LDB3, LDLRAP1, LEF1, LENG8, LGALS3BP, LGALS9, LGALS9B, LGALS9C, LGI3, LIG1, LIMK1, LIMS2, LINGO1,
LIPE, LITAF, LLGL1, LLGL2, LMBR1L, LMF1, LMF2, LMNA, LMTK1, LMTK3, LONP1, LOXL3, LPAR1, LPCAT4, LRFN1, LRFN2, LRFN3, LRFN4, LRP1, LRP2, LRRC1, LRRC14, LRRC45, LRRC4B, LRRC56,
LRRC61, LRRTM1, LRSAM1, LRTM2, LRWD1, LSP1, LSS, LTBP3, LTBP4, LTO1, LY6E, LYNX1, LYNX1-SLURP2, LYPLA2, LYSMD4, LZTS2, MADD, MAG, MAL, MAMSTR, MAN2C1, MAP1LC3A, MAP1S, MAP2K2, MAP2K3,
MAP3K10, MAP3K11, MAP3K12, MAP3K3, MAP7D1, MAPK15, MAPK8IP1, MAPK8IP2, MAPK8IP3, MAPKBP1, MAPRE3, MAPT, MARCHF4, MARCKSL1, MARK4, MASP2, MAST1, MAST2, MAST3, MAU2, MBD6, MBLAC1, MBP, MC1R, MCAM,
MCM2, MCM5, MCOLN1, MDC1, MDGA1, MED12, MED14, MED15, MED16, MED24, MED25, MEIS3, MEIS3P1, MEIS3P2, MELTF, MEN1, MEX3D, MFAP4, MFAP5, MFGE8, MFSD2A, MGAT4B, MGAT5, MGAT5B, MGRN1,
MIB2, MICA, MICAL1, MICAL2, MICALL1, MICB, MIDN, MIER2, MIIP, MINDY1, MINK1, MKS1, MLXIPL, MMACHC, MMP15, MMP17, MNMIP1, MOG, MOGS, MON1B, MORN3, MOSPD3, MPI, MPP2, MPPED1,
MPZ, MROH1, MRPL4, MRTFA, MSC, MSI1, MTA1, MTA2, MTG2, MTHFSD, MTSS2, MUC20, MUS81, MUSTN1, MVB12B, MVD, MVK, MX1, MX2, MYADM, MYADML2, MYBBP1A, MYH11, MYH14, MYH7B,
MYO15A, MYO18A, MYO19, MYO1D, MYO1E, MYO1F, MYO7A, MYO9B, MYPOP, MZF1, N4BP3, NAA60, NACAD, NACC1, NACC2, NADSYN1, NAGLU, NAGPA, NALF2, NAPA, NBEAL2, NCAPD2, NCAPH2, NCDN, NCKIPSD,
NCLN, NCSTN, NDE1, NDRG1, NDRG4, NDST1, NDST2, NECTIN1, NECTIN2, NEFH, NEK3, NELFA, NFASC, NFATC1, NFIX, NFKB2, NFYC, NGEF, NHERF2, NINJ2, NKAIN1, NKD1, NKX6-2, NLGN2, NLGN3,
NLRC5, NLRX1, NOC2L, NOD1, NOL6, NOMO1, NOMO2, NOMO3, NOTCH1, NOTCH3, NOVA2, NOXA1, NPAS1, NPDC1, NPEPL1, NPFF, NPHP4, NPRL3, NPTXR, NR1D1, NR4A1, NRBP2, NRGN, NRIP2, NRM,
NRSN2, NT5DC2, NTN5, NTNG2, NUCB1, NUMA1, NUMBL, NUP188, NUP210, NUP214, NUTM2A, NUTM2B, NUTM2D, NUTM2E, NUTM2F, NUTM2G, NXF1, NXPH3, OAS1, OAS2, OAS3, OCLN, OGFOD2, OGFR, OLFML2B,
OLFML3, OLIG1, OLIG2, OPALIN, OPLAH, ORAI1, OSBPL5, OSBPL7, OTUB1, OTUD5, OXCT2, P2RX4, P2RX6, P4HTM, PACS1, PACS2, PACSIN1, PACSIN3, PADI2, PAF1, PALM, PAN2, PANX2, PAQR4, PAQR6,
PAQR7, PCBP3, PCBP4, PCDH1, PCDH12, PCDHAC2, PCDHB16, PCDHGA12, PCDHGA9, PCDHGC3, PCDHGC4, PCED1B, PCIF1, PCNX2, PCNX3, PCOLCE, PCSK1N, PCSK6, PCYT1B, PDE1B, PDE4A, PDE6B, PDE8A, PDGFRB, PDIA2,
PDK2, PDLIM7, PDZD7, PEDS1, PEDS1-UBE2V1, PELI3, PEMT, PER1, PEX14, PEX6, PFKL, PGAP2, PGAP3, PGLS, PHETA1, PHF12, PHF19, PHKG1, PHKG2, PHLDB1, PHRF1, PHYHIP, PHYKPL, PI4KB, PIAS4,
PIGO, PIGQ, PIGT, PIGZ, PIK3C2B, PILRB, PIP5K1C, PITPNM1, PITPNM2, PKD1, PKN1, PKN3, PKNOX2, PLA2G15, PLA2G4B, PLA2G6, PLAGL1, PLAUR, PLBD2, PLCB2, PLCH2, PLD3, PLD6, PLEC, PLEKHF1,
PLEKHG2, PLEKHG3, PLEKHG5, PLEKHH1, PLEKHM1, PLK3, PLLP, PLOD3, PLP1, PLPP2, PLPPR3, PLXNA3, PLXNB1, PLXNB2, PLXNB3, PMP22, PMS2, PNCK, PNKP, PNMA3, PNMA5, PNMA8B, PNOC, PNPLA2, PNPLA6,
PNPLA7, PODN, PODXL2, POFUT2, POLA2, POLD1, POLM, POLR2A, POLR2E, POLR2J, POLR2J2, POLR2J3, POLR3E, POM121, POM121B, POM121C, POMT2, POU2F1, PPAN, PPAN-P2RY11, PPARD, PPDPF, PPFIA3, PPFIBP2, PPM1L,
PPP1CA, PPP1R10, PPP1R14A, PPP1R15A, PPP2R3B, PPP2R5B, PPP5C, PRAF2, PRAG1, PRAM1, PRDM15, PREX1, PRIMA1, PRKACA, PRKAR1B, PRKCD, PRKCG, PRKCQ, PRKCSH, PRKCZ, PRKD2, PRMT7, PROM2, PRR12, PRR18,
PRR5L, PRR7, PRRC2A, PRRT1, PRRT2, PRRT3, PRSS27, PRX, PSKH1, PSMD3, PTCD1, PTDSS2, PTGDS, PTH1R, PTK6, PTK7, PTP4A3, PTPN18, PTPN23, PTPN5, PTPRN, PTPRS, PTPRU, PXN, PYCARD,
QRICH1, QSOX1, QSOX2, QTGAL, QTRT1, RAB11B, RAB11FIP3, RAB1B, RAB1C, RAB35, RAB36, RAB3A, RABEP2, RABGGTA, RAC2, RAD23A, RAD9A, RADIL, RAI1, RAMP2, RANBP10, RANGAP1, RAP1GAP, RAP1GAP2, RAPGEF3,
RAPGEFL1, RARA, RARG, RASD2, RASGEF1C, RASGRP2, RASGRP3, RASIP1, RASSF2, RBCK1, RBM10, RBM38, RCE1, RCN3, RDH12, REC8, RECQL5, REEP2, REEP3, REEP4, REEP6, RELL2, RENBP, REXO1, RFNG,
RFPL1, RFPL2, RFPL3, RFPL4A, RFPL4AL1, RFX1, RGMA, RGS11, RHBDD2, RHBDD3, RHBDF2, RHBDL2, RHEBL1, RHOF, RHOG, RHOT2, RHPN1, RING1, RIPOR1, RNASE1, RNASEH2A, RNF123, RNF125, RNF126, RNF166,
RNF207, RNF208, RNF31, RNF44, RNH1, ROBO3, ROBO4, RPAP1, RPH3A, RPRML, RPS6KL1, RPTOR, RPUSD1, RPUSD3, RRBP1, RTBDN, RTKN, RTL8A, RTL8B, RTL8C, RTN2, RTN4R, RTN4RL1, RUSC2, S1PR5,
SACK1H, SALL3, SAMD10, SAMD14, SAMD4B, SARS2, SART1, SBF1, SBNO2, SCAF1, SCAMP2, SCAMP3, SCAMP4, SCAMP5, SCAND1, SCAP, SCARB1, SCARF1, SCN1B, SCRIB, SCRT1, SCYL1, SDF4, SDK2, SDR39U1,
SEC14L5, SEC16B, SEC31B, SELENOO, SELENOP, SELL, SELPLG, SEMA3B, SEMA3E, SEMA3G, SEMA4A, SEMA4C, SEMA4D, SEMA4F, SEMA5B, SEMA6B, SEMA6C, SEMA7A, SEPTIN4, SEPTIN9, SERINC5, SERPING1, SESN2, SETD1A, SEZ6,
SF3A2, SF3B4, SFI1, SGF29, SGPP2, SGSM1, SGSM2, SGSM3, SGTA, SH2B1, SH2B2, SH2D3C, SH3BGRL3, SH3GL1, SH3TC1, SH3TC2, SHANK1, SHARPIN, SHB, SHC2, SHD, SHF, SHISA7, SHROOM1, SHROOM4,
SIGMAR1, SIN3B, SIPA1L3, SIRT2, SKI, SKIC2, SLC12A7, SLC15A3, SLC16A11, SLC16A3, SLC17A7, SLC1A6, SLC22A17, SLC25A1, SLC25A22, SLC25A34, SLC25A39, SLC25A42, SLC25A43, SLC25A45, SLC26A6, SLC27A4, SLC29A1, SLC2A10, SLC2A4,
SLC2A8, SLC30A3, SLC31A2, SLC35A2, SLC35B2, SLC35C1, SLC35D2, SLC35H1, SLC36A1, SLC37A1, SLC38A12, SLC38A5, SLC43A1, SLC43A2, SLC47A1, SLC47A2, SLC48A1, SLC4A2, SLC67A1, SLC68A1, SLC6A12, SLC6A16, SLC6A17, SLC6A7, SLC75A1,
SLC7A4, SLC7A5, SLC7A8, SLC8A2, SLC9A1, SLC9A5, SLC9A8, SLCO2A1, SLCO2B1, SLIT1, SLIT3, SLX4, SMAD6, SMARCB1, SMARCD1, SMARCD2, SMG9, SMOC1, SMOC2, SMPD1, SMPD3, SMPD4, SNAPC4, SNCB, SNED1,
SNRNP70, SNX29, SNX29P2, SNX32, SORBS3, SOX10, SOX7, SOX8, SP2, SPATA18, SPATA2L, SPDYE4, SPEG, SPG7, SPHK2, SPNS1, SPNS2, SPOCK2, SPPL2B, SPRN, SPRY4, SPSB1, SPTAN1, SPTBN2, SPTBN4,
SPTBN5, SRCAP, SRCIN1, SREBF1, SREBF2, SRM, SRRT, SSH3, ST18, STAC3, STAG3, STARD3, STARD8, STARD9, STAT2, STAT6, STK11IP, STON1, STON1-GTF2A1L, STRC, STRCP1, STRN4, STX1A, STX1B, STXBP1,
SULF1, SUN2, SVEP1, SYDE1, SYN1, SYNGAP1, SYNGR1, SYNGR2, SYNPO2L, SYT12, SYT2, SYT3, SYT5, SYT6, SYT7, SZT2, TAB1, TAF15, TAF1C, TAF6, TAF6L, TAMALIN, TAPBP, TBC1D14, TBC1D17,
TBC1D2, TBC1D22A, TBC1D25, TBCD, TBKBP1, TBL3, TBR1, TBX2, TCF3, TCN2, TCTN2, TEAD3, TECPR1, TECPR2, TECR, TELO2, TESK1, TESK2, TF, TFAP4, TFEB, TGFB1, TGFB1I1, TGIF2, TGM2,
THNSL2, THOC5, THSD4, THY1, TINAGL1, TJAP1, TKFC, TKT, TLCD3B, TLN1, TLNRD1, TM7SF2, TM9SF4, TMC6, TMC7, TMEM121, TMEM125, TMEM132A, TMEM132D, TMEM144, TMEM145, TMEM151A, TMEM160, TMEM161A, TMEM175,
TMEM184B, TMEM198, TMEM201, TMEM214, TMEM222, TMEM229A, TMEM229B, TMEM25, TMEM45B, TMEM54, TMEM59L, TMEM63A, TMEM63B, TMEM63C, TMEM88, TMEM94, TMTC2, TMTC4, TMUB1, TNFAIP2, TNFRSF14, TNFRSF25, TNFSF13, TNRC18, TNS2,
TNXA, TNXB, TOM1, TP53I11, TP53INP2, TPCN1, TPCN2, TPPP, TPRN, TPTEP2-CSNK1E, TPX2, TRAF7, TRAM2, TRANK1, TRAPPC9, TRIM16, TRIM16L, TRIM17, TRIM26, TRIM28, TRIM46, TRIM54, TRIM56, TRIM62, TRIO,
TRMT1, TRMT44, TRPM6, TSC2, TSPAN15, TSPAN18, TSPAN9, TSPOAP1, TSPYL2, TTBK1, TTC38, TTLL1, TTLL11, TTLL12, TTLL3, TTYH2, TUBA4A, TUBB2A, TUBB3, TUBG1, TUBGCP2, TUBGCP6, TULP3, TUT1, TWF2,
TYK2, TYMS, UAP1L1, UBA1, UBA7, UBALD1, UBAP2L, UBOX5, UBTD1, UCKL1, ULK1, ULK3, UNC119, UNC13D, UNC5A, UNC93B1, UNK, UPF1, USP11, USP19, USP21, USP43, USP49, USP5, USP54,
VAMP1, VAMP2, VARS1, VARS2, VGF, VIPR1, VRK2, VSTM2L, VWA1, VWA3A, VWA5B2, VWF, WAS, WDFY4, WDR24, WDR5, WDR81, WDR86, WDR90, WDR97, WDTC1, WHRN, WIZ, WNK2, WNT10A,
WRAP53, WSCD2, WWP2, XAB2, XPO6, XRCC1, YDJC, YIF1A, YIPF3, YJU2, YJU2B, YPEL3, YPEL4, YY1AP1, ZBTB12, ZBTB22, ZBTB45, ZBTB46, ZBTB49, ZC3H18, ZC3H3, ZDHHC1, ZDHHC11, ZDHHC11B, ZDHHC24,
ZDHHC8, ZDHHC9, ZER1, ZFP36, ZFP41, ZFPM1, ZFYVE1, ZGPAT, ZMIZ2, ZNF205, ZNF212, ZNF276, ZNF282, ZNF341, ZNF358, ZNF385A, ZNF446, ZNF467, ZNF48, ZNF496, ZNF512B, ZNF536, ZNF574, ZNF580, ZNF592,
ZNF598, ZNF628, ZNF646, ZNF687, ZNF76, ZNF764, ZNF777, ZNF784, ZNF827, ZNF839, ZSWIM8, ZYX, ZZEF1

Gene set: PMC4002434-pone.0095875.s014.xls-cmpExprsBP NOR 9-Down
Study: PMC4002434
